# vesicle fusion with vacuole

Organism: Homo sapiens
Source: Harmonizome dataset GO Biological Process Annotations 2025
Set type: biological process
Association: gene-biological process associations from curated gene annotations
Measurement: association by literature curation

Genes (10):
CHMP1A, CHMP1B, CHMP2A, CHMP2B, CHMP4B, CHMP4C, CHMP5, CHMP6, CHMP7, RNF103-CHMP3

Link: http://amigo.geneontology.org/amigo/term/GO:0051469
